MEC2
Homo sapiens, Harmonizome dataset CCLE Cell Line Gene Expression Profiles

cell line derived from haematopoietic and lymphoid tissue (Cancer Cell Line Encyclopedia)

Set type: cell line
Association: gene-cell line associations by differential expression of gene across cell lines
Measurement: gene expression by microarray

High expression (501):
GVINP1, PPP1R16B, IL18BP, LINC00528, OAS2, CLEC4C, CXCR3, IGHM, C9orf57, IDH3A, TNFSF11, CD27, SP140, CCR6, TULP2, IGKV4-1, IL16, HSF5, DNASE1L3, CLECL1, SNX25, SP100, TLR10, ZNF814, AQR,
PTPRCAP, LNPEP, STK4, FCRL4, NME8, LOC100507616, NXT2, DOCK8, IFI44L, LOC100505878, SPOUT1, CD1C, RAP1A, ARPC5L, P2RY10, CTRL, ARHGAP9, TNIK, FCRL3, CR1, ASMT, NAPSB, FCER2, UNC13C, CCL22,
LOC100128164, CHD2, EHMT1, GANC, TMSB4Y, GPR132, GTSF1L, SLC8A3, TLR7, TSPAN33, TRIM69, IL10, CD53, ZNF101, MS4A1, ABI3, OPA3, CD22, L3MBTL2, CCDC97, FNBP1, TLR1, IGHV1-2, GPR183, FCMR,
XPO4, ADGRG5, TEP1, ARPC4, RAB8A, ARHGAP17, TACC1, OR5V1, EIF1AY, FMNL3, MOB1A, DDX51, PRKD2, ZBTB32, NFKBID, MIDEAS, NIN, CR2, LINC00494, FAM181A-AS1, COL24A1, LCP1, GIMAP6, NDUFAF1, CYTH1,
MAP4K1, GPCPD1, SASH3, CLEC4A, SMARCA2, GPR15, PARPBP, IRF7, DNAJC14, TTC39C, HNRNPH1, TFCP2, SP110, NDUFA12, BTLA, MSL3, ADAMTS9-AS1, GMIP, C9orf43, CDK5R1, COL4A3, HVCN1, GPR55, TLK1, LAP3,
CDC42SE2, CORO1A, HIC1, TIGIT, AICDA, LYSMD2, SART3, MOB3A, LILRB1, WDR36, CAMP, RUBCN, ERO1B, CCL4, MPEG1, MED6, NIPA2, RASAL3, TSLIG3B, GNL3L, FFAR2, SIDT1, RLN1, APOL3, WHAMM,
KLHL18, CSK, ELL, LGALS14, CCL17, SSH2, SPCS2, PPP4R3A, TRAPPC10, RLN2, LOC100505776, MAN2B1, HERC1, DDX39A, MIR155HG, FCRL5, ZNF831, ERICH3, CASP12, POLG, CD226, NETO1, LAX1, LOC339593, IL12RB1,
POU2AF1, PGAM5, LSM6, PIK3R6, RBM33, GIMAP7, MAP4K2, CYSLTR1, UVRAG, ZNF442, MRPL44, CHFR, MUS81, MX1, CYBB, GON7, FNDC9, TLR8, KDM5D, PTPN6, RNF34, RNASE6, TBX21, LOC100505797, EHD4,
ST6GAL1, CD300A, PNOC, SMG7-AS1, SETX, LOC728175, CCR10, FCGR2B, LSP1, SLAMF1, B3GNT2, MTHFD1, GIMAP8, SLC15A3, FCHSD2, PARP15, GIMAP4, PPARGC1B, MS4A14, PVRIG, ERAP1, IKZF2, IGHD, FFAR1, CELF1,
CD180, PPP6R1, PRMT2IP, CHMP4A, ENTPD1, UGT2B17, DNAJC5B, OSGEP, STK26, RUNX3, ABCA6, NAT10, ITGB7, SLC7A7, DGKH, GPR65, REL, SELL, TMC8, B4GALT1, LOC100506258, TRIM21, ZFAT, RGSL1, GATM,
CTR9, CACTIN, CMKLR1, FBXO46, IRF2, CXorf65, CPNE5, PTPN18, ELK1, GRB2, MAST3, CDC25A, IL18R1, TYK2, CPSF2, DEPDC5, LPXN, CCL25, GGA3, CD40, HLA-DQA1, LIMD2, LOC400958, POU2F2, TRIM5,
BATF, FGR, SLC17A9, SERPINB9, IGLV6-57, LOC100506457, DENND1C, SLC12A3, ZNF236, CNR2, EBI3, CD58, POLR1E, IGKC, DENND4A, JAK3, MED26, RRP1B, AKNA, SEPTIN4, CNN2, DOCK10, TXLNGY, DZANK1, CD69,
STAT6, TRAF1, CD79A, IKZF3, TMX1, MNDA, IGHV1-69, PIP4P1, CD37, STX11, CD80, IL21R, PTPN22, FERMT3, CXCR5, CARD11, ZBP1, SLC12A6, TUBGCP5, SON, DHX37, RILPL2, MTDH, NKAPP1, HCST,
STK17B, NFX1, GABPB1, NEU3, TNFRSF8, GCSAM, C21orf91-OT1, OR7D2, ABHD6, LIMD1, MDS2, IL10RA, ZNF549, BORA, ZPBP2, TTC9C, CETN1, SEMA4D, WDR4, NAP1L4, PPTC7, HCG22, SMC2, PATL2, ZNF256,
LAS1L, USP4, SHFL, MAX, RTTN, NCOA3, EAF2, STAT2, HSH2D, ARPC5, EIF2AK2, KCNA2, ABCG8, USP9Y, SLAMF6, KBTBD8, LINC00158, ODF2, PPM1K, KRT84, PYHIN1, PI4K2B, ZFY, HAUS2, CYBC1,
CCDC88B, PDCL, MS4A7, THEMIS2, TNFRSF13B, PIK3R5, SAMSN1, CCDC69, ARHGAP31, G3BP2, MCM3AP, AKAP13, SARNP, NFKB1, GEN1, STAP1, CNOT9, ZNF41, RAB8B, ESAM, MALT1, SNX11, ZNF296, STAC3, ANKRD44,
LTA, IL19, C12orf43, NUP160, MTERF4, TINF2, ZDHHC21, AP4E1, GIMAP2, LAPTM5, PUS10, MRPS31, SYVN1, ALYREF, ASB2, PLEKHO1, CD19, LTB, PSD4, RASSF5, HCLS1, ZNF780B, AKAP17A, GIMAP1, FCRL2,
CAMK4, TNFSF14, VAV2, NUP50, DAPP1, KDM4D, CD200R1, INPP5D, PSME1, POLA2, RAPGEF1, TLR9, NAPSA, MITD1, SLC2A4, GPR174, ME2, YJU2, LRCH1, IFI30, AMER1, OTOR, ISG20, MYBL2, C1RL-AS1,
IRF4, ZNF586, IFNAR2, RHOBTB2, IGF1, SORL1, FAM218A, ACTR3, TRIM22, WAS, SNHG20, LOC100507600, ZNF215, CD72, ABCG1, SLAMF7, DDX6, DUSP2, SWAP70, LIME1, IL2RB, CHI3L2, BANK1, ZC3H4, C21orf91,
NCR3, ERP44, CCR7, RUBCNL, PPFIBP2, VAMP1, MYL2, LOC554206, C12orf42, RPUSD2, GLE1, SNX20, ZBTB1, CD48, BCL2L10, ZBTB26, MIOS, PARP11, HTR3A, BAG1, KLHDC4, TNFAIP8, BCL2, GMPPB, SAMHD1,
CTSH

Low expression (265):
MORF4L2 FAM199X BTBD8 ANKRD50 TMEM14C NUMBL TSC22D1 MXI1 KCTD3 SYNGAP1 CMTM2 ASB13 VPS26A PARL CHGA ANKS1A SPRED2 LZTS2 ADGRA3 SLC25A24 KANK1 PITPNM3 SUPT3H PRKCI BPHL
COX6A2 MTSS2 ATP6V1B1 LOC440981 CLBA1 SERAC1 NRBP2 MTCH1 ZNF629 SLC15A4 GGN DVL1 VAT1 SRY PKP4 PRND ITPRIPL2 IGLV1-40 FAM8A1 TCF7L2 KLC4 LEMD2 SHROOM1 SLC48A1 ANKMY2
TSPO PCYOX1 NELFE SLC22A11 TRIM3 DDAH2 THRA COPRS TMEM181 CFAP36 YIPF3 PHF1 PCBP4 PSRC1 ITSN1 NPY5R DENND10P1 PLEKHA8 RSPH3 MRGPRX2 ARHGEF10L NPDC1 SERINC5 TP53BP2 WNT16
CCN6 ZSWIM7 MGST3 HPCAL1 ASPH GPR156 HSDL1 GADD45A SLC17A5 CTNNBIP1 STK39 HBP1 HEBP1 PHYH EXD1 SERINC2 SMAD5 PINK1 SLC35B2 PRPSAP1 VAMP3 UPK1A RBFOX2 ID1 CKB
LAPTM4A ZFYVE16 PHKA1 EIF4EBP1 DPY19L4 ZNF618 PPP1R16A FAM3B ZNF771 DUSP14 STBD1 CACNB3 ZMYM1 NECTIN2 IMPG1 GPR146 ITM2B TMEM44 RAB23 CD151 FBXO9 BMP1 ZCCHC14 RHEB WDR45B
PWWP3B BCAR1 RANBP3L TMEM106B ACVR1 RNF24 ATP9A MBOAT7 MIR4500HG LINC01553 CNIH4 LOC100130111 CACFD1 TNS1 KIFBP RNF146 ZNF311 P3H4 ACVR1B RAPSN PHC2 FCHO2 CRNDE NPY4R PXYLP1
VAX2 SBF2 NIBAN2 PAGE4 SPIRE2 ZDHHC9 TOM1L2 STK32A NOL3 SLIT3 HSPA1B VEZF1 SRGAP3 B3GAT1-DT NGRN CISD3 POMT2 ENAH MARVELD1 WNK4 BZW2 CALM2 CIROZ EFNA2 CLCN2
RAD21L1 SERPINH1 ZNF438 TTC8 RUSC1 NDFIP1 TMEM150A CD276 MYADM PRDM5 BIRC2 DXO BDKRB2 OSGIN1 NCAM2 AGAP1 LINC00477 BLZF1 PFKFB3 PTOV1 YES1 SETD7 RILPL1 ACTN1 FNBP1L
BTG4 SH3PXD2B CACUL1 PPM1J OAT ZNF778 PPT2 A2ML1 LINC00475 NOTCH3 RASL12 RGL2 IFTAP RIPPLY3 NR2F6 AGAP3 MAPK9 EIF1 SNCB RIPPLY1 SMCO1 PLPP1 DESI2 SUSD4 LLGL1
DYNLT1 KIF5B OSBPL1A DBN1 GABARAP PCGF2 MEA1 RNF167 FAT1 MRFAP1 HSBP1 GNS TNRC18 FAM177A1 AK1 CDH13 RING1 CDC42BPA CD63 KIAA0753 SOCS6 PNMA1 DDAH1 PEMT RCAN3
AGPAT1 MAPK7 KRT36 NTPCR PHF21B CASK CD9 TNFRSF21 HGSNAT USP54 RAVER2 SFRP4 ODAPH CARD19 LOC286437
